olfactory placode development
Danio rerio, FishEnrichr library Phenotype GeneRIF

Set type: genes linked to the term through PubMed papers that mention both

Genes (11):
- rln1 (relaxin 1)
- dmrta2 (DMRT like family A2)
- cxcl12a (C-X-C motif chemokine ligand 12a)
- sox10 (SRY-box transcription factor 10)
- hes1 (hes family bHLH transcription factor 1)
- mir34b (microRNA 34b)
- cxcr4b (C-X-C motif chemokine receptor 4b)
- lye (lymphocyte antigen-6, epidermis)
- dnaaf4 (dynein axonemal assembly factor 4)
- htt (huntingtin)
- neurog1 (neurogenin 1)
